negative regulation of ATP metabolic process
Gallus gallus, Gene Ontology annotations

Any process that stops, prevents or reduces the frequency, rate or extent of ATP metabolic process.

Identifier: GO:1903579
Synonyms: down regulation of ATP metabolic process; down regulation of ATP metabolism; down-regulation of ATP metabolic process; down-regulation of ATP metabolism; downregulation of ATP metabolic process; downregulation of ATP metabolism
Parent terms: is a negative regulation of purine nucleotide metabolic process; is a regulation of ATP metabolic process
Regulates: negatively regulates ATP metabolic process
Child terms with annotated genes: negative regulation of glycolytic process (12); negative regulation of ATP biosynthetic process (2)
Aspect: biological process
Evidence codes: IEA electronic annotation

Genes annotated directly (1):
- FIS1 (fission, mitochondrial 1): involved in, IEA

Further genes annotated to more specific terms (14):
CBFA2T3 FBP1 FLCN GPR50 MTNR1A MTNR1B NCOR1 PARP1 PFKFB1 PID1 PPARA PPP2CA TIGAR TRIM63
